SK-ES-1
Homo sapiens, Harmonizome dataset COSMIC Cell Line Gene Mutation Profiles

disease: sarcoma (anaplastic osteosarcoma or Ewings sarcoma) (Cell Line Ontology, CLO_0009036)

Set type: cell line
Association: gene-cell line associations by mutation of gene in cell line
Measurement: gene mutation by data aggregation

Genes (240):
PTGIS TNFRSF19 STAB2 SLC12A2 CDH26 CAMK1D FLAD1 SYT14 CHKA TTC39A NCAN PSKH2 KCNK5 RIOK2 NVL CHL1 TRHDE LILRA1 MTPAP MYO9B ARID3B NUDT17 MINDY1 ZNF433 MATN4
ARL4AP1 KIR2DL4 HOMEZ MON2 PDGFRA RLN2 DNAH5 NLRP11 PLCB3 NSD3 PSMD13 LTK RICTOR DOCK5 ITGAV RPS6KA4 FKBP6 PRDM11 TDO2 SGCG APBA1 KATNAL1 PDZD2 FCAMR MDH2
MUC4 LAMB4 MYLK FASTKD5 RUNX2 PAK5 TERF1 SEC14L3 ITGAM SOX2 PROKR1 OR52E8 CER1 ZACN MYOM2 TUFM UGT2A3 CELSR3 SFRP2 OR4D5 KCNA5 VEZT MUC12 URGCP CACNA2D2
NUDT16L1 SPTA1 GRIN2A OR52J3 GOLGA1 RIF1 ARFGAP1 FGD3 CLRN3 USP13 XDH NEK10 POLD1 SUPT5H CMYA5 PRC1 ATP11B NLN SCARB2 KCNC2 FNDC3B AP1B1 AMPD1 STAT1 NBEAL2
LIG4 VSTM2B KIAA1671 FADS6 IRF6 AHNAK2 MRPL37 ZNF157 KRTAP4-6 WIPF1 PKD2 RNF34 FHL2 ESAM PKD1 IQGAP1 ITSN2 TOPORS FAM149A CCDC180 TRIM55 BCL9L CHD5 TRANK1 LRRK2
STIM2 TTC27 HSF1 IPO5 MMP11 CUTC NOL6 PRUNE2 NFKB2 LRRC34 PLCH1 LYPD4 DNMT1 TP53 ACSM2B ODAD4 KRT8P11 DQX1 ZFPM2 KCTD9P2 PEAR1 STRA6 ACSM4 GRN INPPL1
EML4 ZNF534 LOC541473 ACAD8 CYLC2 LAMA4 CYP1B1 ZNF596 PEX5 CYBB GTF2H4 NAPA CSMD2 SALL4 ATP6V0A4 HYDIN TTN C2CD5 EPCAM LRRC53 OTUD7A EPAS1 NFATC1 HERC2 STAG2
GCLM GPRASP2 WDR48 HECW1 GUSB QPCTL EIF2AK1 VPS16 LILRB1 LRIG1 DOP1B ANKAR TRIM40 ACSL5 APOBR PARD3B TACR3 NOX3 ABCC11 GGT1 MUC15 ITPR3 ADNP DMTN CHRNA6
STX18 SIPA1L1 RORA PARP12 OR6X1 PRLR OR2T27 SPTAN1 GLG1 STRAP GARRE1 PRMT9 SLC12A9 PLEKHA7 CFAP251 TNFRSF11A TCF19 OR8B8 NUDT1 ESYT1 CENPT PTHLH FAM161A ZNF7 MTNR1B
NEB SVEP1 FKBP15 EIF4G3 RNF14 AGBL5 NR2C1 COLEC10 TASP1 TMEM39A NYAP2 CLK4 ARHGAP15 GPR149 NKAIN4
